# regulation of hemocyte differentiation (GO:0045610)

Organism: Drosophila melanogaster
Source: FlyEnrichr library GO Biological Process GeneRIF Predicted zscore
Set type: genes predicted for the term from their co-expression with genes already linked to it

Genes (19):
AGO2 aop Cdc42 cpa CycY Cyfip Ge-1 Hem kibra Klp61F kuz l(2)gd1 Pak3 ppk28 Sec6 spi Src42A Vang zfh1
